# extracellular membrane-bounded organelle

Organism: Mus musculus
Source: Gene Ontology annotations
Aspect: cellular component
Evidence codes: IBA biological aspect of ancestor; IDA direct assay; IEA electronic annotation; IMP mutant phenotype; ISO sequence orthology

Organized structure of distinctive morphology and function, bounded by a lipid bilayer membrane and occurring outside the cell.

Genes annotated directly (2):
- Alpl (alkaline phosphatase, liver/bone/kidney): is active in, ISO; IEA | located in, IDA (part of bone) PMID:19874193
- Phospho1 (phosphatase, orphan 1): is active in, IMP PMID:17227223; IBA | located in, IDA (part of bone) PMID:19874193; ISO PMID:16837257

Further genes annotated to more specific terms (134):
- Muc1 (mucin 1, transmembrane)
- Snx18 (sorting nexin 18)
- Slc12a1 (solute carrier family 12, member 1)
- Slc26a4 (solute carrier family 26, member 4)
- Alb (albumin)
- Pdcd6ip (programmed cell death 6 interacting protein)
- Cd63 (CD63 antigen)
- Ppfia3 (protein tyrosine phosphatase, receptor type, f polypeptide (PTPRF), interacting protein (liprin), alpha 3)
- Ide (insulin degrading enzyme)
- Pkhd1 (polycystic kidney and hepatic disease 1)
- Aqp2 (aquaporin 2)
- Mir106b (microRNA 106b)
- Tsg101 (tumor susceptibility gene 101)
- Abcb6 (ATP-binding cassette, sub-family B member 6)
- Hspa4 (heat shock protein family A (Hsp70) member 4)
- Cd274 (CD274 antigen)
- Rbmx (RNA binding motif protein, X chromosome)
- Scnn1b (sodium channel, nonvoltage-gated 1 beta)
- Rab5b (RAB5B, member RAS oncogene family)
- Defb34 (defensin beta 34)
- Cubn (cubilin)
- Epcip (exosomal polycystin 1 interacting protein)
- Actg1 (actin, gamma, cytoplasmic 1)
- Mir26a-1 (microRNA 26a-1)
- Icam1 (intercellular adhesion molecule 1)
- Bloc1s6 (biogenesis of lysosomal organelles complex-1, subunit 6, pallidin)
- Mir16-1 (microRNA 16-1)
- Slc2a4 (solute carrier family 2 (facilitated glucose transporter), member 4)
- H3c1 (H3 clustered histone 1)
- Ist1 (IST1 factor associated with ESCRT-III)
- Scnn1a (sodium channel, nonvoltage-gated 1 alpha)
- Serpine1 (serine (or cysteine) peptidase inhibitor, clade E, member 1)
- Bhmt (betaine-homocysteine methyltransferase)
- Fn1 (fibronectin 1)
- Anxa2 (annexin A2)
- Aldoa (aldolase A, fructose-bisphosphate)
- Bloc1s5 (biogenesis of lysosomal organelles complex-1, subunit 5, muted)
- Serpinb3b (serine (or cysteine) peptidase inhibitor, clade B (ovalbumin), member 3B)
- Bag6 (BCL2-associated athanogene 6)
- Serpinb3a (serine (or cysteine) peptidase inhibitor, clade B (ovalbumin), member 3A)
- Rbmxl1 (RNA binding motif protein, X-linked like-1)
- Lamp2 (lysosomal-associated membrane protein 2)
- Cd81 (CD81 antigen)
- Clic1 (chloride intracellular channel 1)
- Qsox1 (quiescin Q6 sulfhydryl oxidase 1)
- Ace (angiotensin I converting enzyme)
- Aoc1 (amine oxidase, copper-containing 1)
- Defb15 (defensin beta 15)
- Slc11a2 (solute carrier family 11 (proton-coupled divalent metal ion transporters), member 2)
- Serpinb3c (serine (or cysteine) peptidase inhibitor, clade B, member 3C)
- Aoc1l2 (amine oxidase copper containing 1-like 2)
- Egf (epidermal growth factor)
- Krt13 (keratin 13)
- Dtnbp1 (dystrobrevin binding protein 1)
- Mir20a (microRNA 20a)
- Aoc1l3 (amine oxidase copper containing 1-like 3)
- Myoc (myocilin)
- Itga2b (integrin alpha 2b)
- Ahnak (AHNAK nucleoprotein)
- Arrdc4 (arrestin domain containing 4)
- Sdcbp (syndecan binding protein)
- Tmem98 (transmembrane protein 98)
- Adam15 (ADAM metallopeptidase domain 15)
- Anxa1 (annexin A1)
- Prom1 (prominin 1)
- Ap3b1 (adaptor-related protein complex 3, beta 1 subunit)
- Tfrc (transferrin receptor)
- Rab4a (RAB4A, member RAS oncogene family)
- Apoa4 (apolipoprotein A-IV)
- Ap3d1 (adaptor-related protein complex 3, delta 1 subunit)
- Scnn1g (sodium channel, nonvoltage-gated 1 gamma)
- Cd9 (CD9 antigen)
- Prom2 (prominin 2)
- Aqp1 (aquaporin 1)
- Gm7324 (predicted gene 7324)
- Fasl (Fas ligand)
- Apoa5 (apolipoprotein A-V)
- Snapin (SNAP-associated protein)
- Hspa8 (heat shock protein family A (Hsp70) member 8)
- Acy1 (aminoacylase 1)
- Serpina5 (serine (or cysteine) peptidase inhibitor, clade A, member 5)
- Gars1 (glycyl-tRNA synthetase 1)
- Rab11a (RAB11A, member RAS oncogene family)
- Peg10 (paternally expressed 10)
- Kif12 (kinesin family member 12)
- Arc (activity regulated cytoskeletal-associated protein)
- Mir26a-2 (microRNA 26a-2)
- Dicer1 (dicer 1, ribonuclease type III)
- Asah2 (N-acylsphingosine amidohydrolase 2)
- Cd47 (CD47 antigen (Rh-related antigen, integrin-associated signal transducer))
- Ago2 (argonaute RISC catalytic subunit 2)
- Gprc5d (G protein-coupled receptor, family C, group 5, member D)
- Mir17 (microRNA 17)
- Ybx1 (Y box protein 1)
- Hnrnpa2b1 (heterogeneous nuclear ribonucleoprotein A2/B1)
- Mir106a (microRNA 106a)
- Aoc1l1 (amine oxidase copper containing 1-like 1)
- Mir195a (microRNA 195a)
- Syt4 (synaptotagmin IV)
- Cd86 (CD86 antigen)
- Gprc5a (G protein-coupled receptor, family C, group 5, member A)
- Ca4 (carbonic anhydrase 4)
- Xpnpep2 (X-prolyl aminopeptidase (aminopeptidase P) 2, membrane-bound)
- Gprc5c (G protein-coupled receptor, family C, group 5, member C)
- Slc9a3 (solute carrier family 9 (sodium/hydrogen exchanger), member 3)
- Hexd (hexosaminidase D)
- Mir16-2 (microRNA 16-2)
- Ddx11 (DEAD/H box helicase 11)
- Pkd1 (polycystin 1, transient receptor potential channel interacting)
- Mir26b (microRNA 26b)
- Pmel (premelanosome protein)
- Nsun2 (NOL1/NOP2/Sun domain family member 2)
- H4c1 (H4 clustered histone 1)
- Defb1 (defensin beta 1)
- Rap2b (RAP2B, member of RAS oncogene family)
- Anpep (alanyl aminopeptidase, membrane)
- Plaa (phospholipase A2, activating protein)
- Gprc5b (G protein-coupled receptor, family C, group 5, member B)
- Apoe (apolipoprotein E)
- Pkd2 (polycystin 2, transient receptor potential cation channel)
- Sri (sorcin)
- Naglu (alpha-N-acetylglucosaminidase (Sanfilippo disease IIIB))
- Serpinb3d (serine (or cysteine) peptidase inhibitor, clade B (ovalbumin), member 3D)
- Slc30a3 (solute carrier family 30 (zinc transporter), member 3)
- Has2 (hyaluronan synthase 2)
- Hspd1 (heat shock protein 1 (chaperonin))
- Arrdc1 (arrestin domain containing 1)
- Sord (sorbitol dehydrogenase)
- Podxl (podocalyxin-like)
- Mir20b (microRNA 20b)
- Slc12a3 (solute carrier family 12, member 3)
- Vasn (vasorin)
- Mir451a (microRNA 451a)
- Apoa1 (apolipoprotein A-I)

Identifier: GO:0065010
Synonyms: extracellular membrane-enclosed organelle
Parent terms: is a membrane-bounded organelle; is a extracellular organelle
Child terms with annotated genes: extracellular vesicle (135)
